# HARBI1

Organism: Homo sapiens
Source: miEAA, miRTarBase mature

microRNAs (31):
hsa-miR-1262, hsa-miR-1294, hsa-miR-197-3p, hsa-miR-203b-3p, hsa-miR-218-5p, hsa-miR-3187-3p, hsa-miR-3655, hsa-miR-3663-5p, hsa-miR-431-5p, hsa-miR-4316, hsa-miR-4435, hsa-miR-4539, hsa-miR-4635, hsa-miR-4680-5p, hsa-miR-4701-3p, hsa-miR-4701-5p, hsa-miR-4716-5p, hsa-miR-4755-3p, hsa-miR-4781-3p, hsa-miR-490-3p, hsa-miR-511-5p, hsa-miR-548s, hsa-miR-588, hsa-miR-6131, hsa-miR-6134,
hsa-miR-6736-5p, hsa-miR-6742-3p, hsa-miR-6776-5p, hsa-miR-7158-3p, hsa-miR-7851-3p, hsa-miR-7854-3p
